regulation of hematopoietic stem cell differentiation (GO:1902036)
Rattus norvegicus, miEAA, GO Annotations indirect mature

microRNAs (1):
- rno-miR-129-5p
